Relations of Homo sapiens SOD3 in MSigDB transcription factor motif sets, through Pathway Commons

SOD3 has its expression controlled by ESRRA; MAZ; NR1H4; TFCP2.